# growth hormone receptor signaling pathway via JAK-STAT

Organism: Gallus gallus
Source: Gene Ontology annotations
Aspect: biological process
Evidence codes: IBA biological aspect of ancestor; IEA electronic annotation; ISS sequence or structural similarity

The process in which STAT proteins (Signal Transducers and Activators of Transcription) are activated by members of the JAK (janus activated kinase) family of tyrosine kinases, following the binding of physiological ligands to the growth hormone receptor. Once activated, STATs dimerize and translocate to the nucleus and modulate the expression of target genes.

Genes annotated directly (7):
- JAK1 (Janus kinase 1): involved in, IBA; IEA
- JAK2 (Janus kinase 2): involved in, IBA; IEA; ISS
- JAK3 (Janus kinase 3): involved in, IBA; IEA
- STAT3 (signal transducer and activator of transcription 3): involved in, IBA; IEA; ISS
- STAT5A (signal transducer and activator of transcription 5A): involved in, IBA
- STAT6 (signal transducer and activator of transcription 6): involved in, IBA
- TYK2 (tyrosine kinase 2): involved in, IBA

Identifier: GO:0060397
Synonyms: JAK-STAT cascade involved in growth hormone signalling pathway
Parent terms: is a growth hormone receptor signaling pathway
